Organism: Rattus norvegicus
Source: Rat Genome Database disease ontology annotations
Evidence codes: ISO sequence orthology

Genes annotated directly (1):
- Epb41l1 (erythrocyte membrane protein band 4.1-like 1): ISO from OMIM; ISO from ClinVar PMID:25741868

Disease: autosomal dominant intellectual developmental disorder 11
An autosomal dominant intellectual developmental disorder that has material basis in an autosomal dominant mutation of the EPB41L1 gene on chromosome 20q11.23.
Identifier: DOID:0070041
Synonyms: autosomal dominant mental retardation 11; autosomal dominant non-syndromic intellectual disability 11; chromosome 20q11-q12 deletion syndrome; EPB41L1-RELATED CONDITION; INTELLECTUAL DISABILITY, AUTOSOMAL DOMINANT 11; MRD11
Parent terms: is a autosomal dominant intellectual developmental disorder
